microRNA: mmu-miR-3074-2-3p
Species: Mus musculus
Database: DIANA-TarBase v9

Targets supported by HITS-CLIP (74):
Zfyve26, Epha4, Ddost, Anln, Grb2, Dcun1d3, Wnt9a, Plekhb2, Smc3, Wnk1, Brd2, Cds2, Tnrc6a, Bcas2, Prss8, Fez2, Prep, Nav2, Ecpas, Cldn4, Smc1a, Yeats4, Ndufa13, Eif4e3, Ddx50,
Ppp1r13l, Dlg5, Pdcd4, Spryd4, Cenpx, Plagl2, Ccdc9, Tubb5, Eif4g2, Ccne2, Zbtb38, Hif1a, Nsd2, Socs2, Hprt1, Sf3b4, Chchd4, Vangl1, Med25, Phlda3, Pmp22, Ankfy1, Cdc50a, Ddx54, Gdi2,
Gata3, Unkl, F2rl2, Ip6k1, Rad54l2, Zfp622, Sav1, Slc35d1, Dhx16, Foxk2, Acp2, Safb, Zmiz1, Icos, Sri, Topors, Wdhd1, Cdh1, Rlim, Chac1, Xylt2, Fnip1, Morc2a, Taok1
